Organism: Homo sapiens
Source: miEAA, miRTarBase mature

microRNAs (20):
- hsa-miR-4325
- hsa-miR-7110-3p
- hsa-miR-4267
- hsa-miR-3189-5p
- hsa-miR-642b-5p
- hsa-miR-4685-3p
- hsa-miR-6749-3p
- hsa-miR-505-5p
- hsa-miR-623
- hsa-miR-6893-3p
- hsa-miR-4279
- hsa-miR-1976
- hsa-miR-370-3p
- hsa-miR-5699-5p
- hsa-miR-6780b-3p
- hsa-miR-4780
- hsa-miR-4287
- hsa-miR-15b-5p
- hsa-miR-7977
- hsa-miR-6736-3p

microRNA set: LZTR1
